Term: olfactory bulb (part 2 of 3)
Species: Sus scrofa
Database: TISSUES (Jensen lab), experiments channel; confidence from 1 to 5
Description: A bulbous anterior projection of the olfactory lobe that is the place of termination of the olfactory nerves and is especially well developed in lower vertebrates (as fishes).
Identifier: BTO:0000961
Parent terms: part of limbic system; part of olfactory lobe
Aspect: BrendaTissueOBO

Genes annotated directly: confidence 1, FAANG, continued:
NFYB, NGDN, NGEF, NGLY1, NHEJ1, NHERF1, NIBAN2, NICN1, NICOL1, NIF3L1, NIFK, NIM1K, NIN, NIP7, NIPAL3, NIPBL, NIPSNAP3A, NIT1, NIT2, NKAIN1, NKAIN2, NKAPD1, NKIRAS2, NKTR, NKX2-2,
NLE1, NLGN1, NLK, NMD3, NME3, NME6, NME7, NMT1, NMT2, NNT, NOAZFP, NOB1, NOC2L, NOC3L, NOC4L, NOCT, NOL10, NOL11, NOL4, NOL4L, NOL8, NOL9, NOLC1, NOM1, NOP14,
NOP2, NOPCHAP1, NOSIP, NOTCH3, NOVA2, NPAT, NPC1, NPC2, NPEPL1, NPFF, NPHP1, NPLOC4, NPR2, NPRL3, NPTX2, NPTXR, NPY1R, NQO1, NQO2, NR1D1, NR1H3, NR2C1, NR2C2, NR2C2AP, NR2F2,
NR2F6, NR3C1, NR4A1, NR4A2, NRAS, NRBF2, NRCAM, NRDC, NRDE2, NRF1, NRG2, NRIP1, NRROS, NRSN1, NRSN2, NRXN3, NSD1, NSD2, NSD3, NSFL1C, NSL1, NSMAF, NSMCE4A, NSRP1, NSUN2,
NSUN4, NSUN5, NSUN6, NT5C3A, NT5DC1, NT5DC3, NT5E, NT5M, NTAN1, NTF3, NTMT1, NTN1, NTNG1, NTNG2, NTPCR, NTRK3, NUBP1, NUBP2, NUCB2, NUDCD2, NUDT1, NUDT13, NUDT14, NUDT15, NUDT16,
NUDT16L1, NUDT17, NUDT18, NUDT2, NUDT21, NUDT22, NUDT4, NUDT5, NUFIP1, NUFIP2, NUMBL, NUP107, NUP133, NUP153, NUP155, NUP188, NUP205, NUP210, NUP214, NUP35, NUP43, NUP50, NUP54, NUP62, NUP85,
NUP93, NUP98, NUS1, NUTF2, NVL, NXPE3, NXPH1, NXPH3, NXT1, NYAP1, OAF, OAS1, OAS2, OAZ3, OBI1, OBSL1, OCEL1, OCIAD2, OCLN, ODC1, ODF2, ODF2L, ODR4, OGDHL, OGFOD1,
OGFOD3, OGFRL1, OGN, OLFML3, OLIG1, OPA1, OPLAH, ORAI3, ORC2, ORC3, ORC4, ORC5, ORMDL1, ORMDL2, ORMDL3, OSBP, OSBP2, OSBPL11, OSBPL6, OSBPL7, OSBPL8, OSBPL9, OSER1, OSGEP, OSGEPL1,
OSGIN2, OSTC, OSTF1, OSTM1, OTUD4, OTUD6B, OTUD7A, OTUD7B, OTULIN, OTULINL, OTX2, OXCT1, OXNAD1, OXR1, OXSM, OXSR1, P2RX4, P2RX5, P2RY12, P3H1, P3H3, P4HA1, PAAF1, PABPC4, PACS1,
PADI2, PAFAH1B3, PAG1, PAK1IP1, PAK2, PAK5, PAK6, PALLD, PALM, PALS1, PAM16, PAN2, PAN3, PANK1, PANK2, PANK3, PANK4, PANX1, PAOX, PAPOLG, PAQR3, PAQR4, PARD6B, PARG, PARL,
PARM1, PARN, PARP1, PARP11, PARP2, PARP4, PARP8, PARVA, PARVB, PATL1, PATZ1, PAXBP1, PAXIP1, PBLD, PBX1, PBX3, PBXIP1, PCBD1, PCBD2, PCBP3, PCCA, PCCB, PCDH1, PCDHGB5, PCED1A,
PCF11, PCGF2, PCGF3, PCID2, PCIF1, PCLO, PCM1, PCNA, PCNX1, PCNX2, PCNX3, PCNX4, PCOLCE, PCSK6, PCSK7, PCYOX1, PCYOX1L, PCYT1A, PDAP1, PDCD10, PDCD11, PDCD7, PDCL, PDE10A, PDE12,
PDE1A, PDE1C, PDE3B, PDE4A, PDE4B, PDE4D, PDE7A, PDE8A, PDE9A, PDGFC, PDGFD, PDGFRA, PDGFRL, PDHX, PDIA2, PDIA4, PDIK1L, PDK1, PDK4, PDLIM1, PDLIM3, PDLIM5, PDP1, PDP2, PDPK1,
PDPN, PDPR, PDRG1, PDS5B, PDSS2, PDZD7, PDZD8, PEAK1, PECAM1, PECR, PEDS1, PEG3, PELI2, PELI3, PELO, PELP1, PEMT, PENK, PEPD, PER1, PER2, PES1, PET100, PEX1, PEX11A,
PEX13, PEX14, PEX16, PEX2, PEX3, PEX5, PEX5L, PEX6, PEX7, PFDN4, PFKFB3, PFKFB4, PFKL, PGAM2, PGAM5, PGAP1, PGAP6, PGBD1, PGD, PGGT1B, PGLS, PGM1, PGM2L1, PGM3, PGP,
PGRMC2, PGS1, PHACTR1, PHACTR2, PHACTR4, PHB1, PHC1, PHC3, PHF1, PHF11, PHF12, PHF14, PHF2, PHF20L1, PHF21A, PHF21B, PHF23, PHF24, PHGDH, PHKB, PHKG1, PHKG2, PHLDA1, PHLDA2, PHLDB1,
PHLPP1, PHLPP2, PHOSPHO2, PHRF1, PHTF2, PHYH, PHYHD1, PI4K2A, PI4KB, PIAS1, PIAS2, PIAS3, PIAS4, PICALM, PICK1, PIGH, PIGL, PIGN, PIGO, PIGQ, PIGT, PIGU, PIGX, PIH1D1, PIH1D2,
PIK3C2A, PIK3C2B, PIK3C3, PIK3CA, PIK3CB, PIK3R2, PIK3R4, PIKFYVE, PIM1, PINX1, PIP4P1, PIP4P2, PIP5K1A, PIP5K1B, PITPNB, PITPNM2, PKD1, PKD2, PKDCC, PKIG, PKN1, PKN2, PKNOX2, PLA1A, PLA2G4E,
PLA2G6, PLA2G7, PLA2R1, PLAA, PLAGL1, PLAT, PLCB1, PLCB3, PLCD3, PLCD4, PLCG1, PLCH2, PLCL1, PLCL2, PLD2, PLD5, PLEKHA1, PLEKHA3, PLEKHA5, PLEKHA6, PLEKHA8, PLEKHG3, PLEKHG5, PLEKHH1, PLEKHH3,
PLEKHJ1, PLEKHM1, PLEKHM3, PLEKHO2, PLGRKT, PLK4, PLOD2, PLOD3, PLPBP, PLPP1, PLPP4, PLPP7, PLPPR2, PLPPR4, PLPPR5, PLSCR3, PLXNA1, PLXNA2, PLXNC1, PM20D1, PM20D2, PMEPA1, PMM1, PMM2, PMS1,
PMS2, PMVK, PNKP, PNMA2, PNO1, PNPLA2, PNPLA6, PNPLA8, PNPO, PNPT1, PODXL, POFUT1, POFUT2, POFUT4, POGK, POGZ, POLA2, POLB, POLD2, POLD4, POLDIP3, POLK, POLR1A, POLR1B, POLR1E,
POLR1H, POLR2A, POLR2B, POLR2C, POLR2D, POLR2F, POLR2H, POLR2I, POLR2K, POLR2M, POLR3A, POLR3B, POLR3C, POLR3D, POLR3E, POLR3F, POLR3GL, POLR3H, POLR3K, POM121C, POMC, POMGNT1, POP4, POP5, POR,
POU3F3, POU6F1, PPA2, PPAN, PPARD, PPARGC1A, PPCDC, PPCS, PPFIA1, PPFIA2, PPFIA3, PPFIA4, PPFIBP2, PPHLN1, PPID, PPIE, PPIG, PPIL1, PPIL3, PPIL4, PPIP5K2, PPL, PPM1D, PPM1E, PPM1F,
PPM1G, PPM1H, PPM1J, PPM1L, PPM1M, PPOX, PPP1CA, PPP1R10, PPP1R11, PPP1R12A, PPP1R12B, PPP1R12C, PPP1R13B, PPP1R14B, PPP1R14C, PPP1R15A, PPP1R15B, PPP1R18, PPP1R1C, PPP1R2, PPP1R21, PPP1R26, PPP1R35, PPP1R36, PPP1R7,
PPP1R8, PPP1R9A, PPP2R1B, PPP2R2A, PPP2R2B, PPP2R3A, PPP2R5A, PPP2R5E, PPP3R1, PPP4R1, PPP4R2, PPP4R3A, PPP4R3B, PPP6R1, PPP6R3, PPRC1, PPT2, PPTC7, PRADC1, PRCC, PRCP, PRDM4, PRDM8, PRDX6, PREB,
PRELID3B, PREP, PREX1, PREX2, PRIM1, PRIM2, PRKAB1, PRKAB2, PRKAR2A, PRKCA, PRKCD, PRKCI, PRKCQ, PRKD1, PRKD3, PRKRA, PRKRIP1, PRMT2, PRMT5, PRMT7, PRMT8, PRMT9, PROS1, PROSER1, PROSER2,
PROX1, PRP4K, PRPF18, PRPF3, PRPF31, PRPF39, PRPF4, PRPF40A, PRPF40B, PRPF6, PRPSAP1, PRPSAP2, PRR14, PRR14L, PRR16, PRR36, PRR5L, PRRT3, PRTFDC1, PRUNE1, PRUNE2, PSD2, PSD3, PSEN1, PSEN2,
PSMA2, PSMA4, PSMC2, PSMD1, PSMD11, PSMD12, PSMD5, PSMD9, PSME1, PSME2, PSME4, PSMG2, PSMG3, PSMG4, PSPC1, PSTK, PTAR1, PTBP3, PTCD2, PTCD3, PTCH1, PTDSS1, PTGES2, PTGR2, PTH1R,
PTK2, PTK2B, PTK7, PTPMT1, PTPN1, PTPN12, PTPN13, PTPN18, PTPN2, PTPN5, PTPN9, PTPRB, PTPRD, PTPRE, PTPRG, PTPRJ, PTPRK, PTPRM, PTPRZ1, PTRH2, PTTG1IP, PUM2, PUM3, PURA, PURG,
PUS1, PUS10, PUS7, PUSL1, PXDC1, PXK, PXYLP1, PYCR2, PYGL, PYGO1, PYM1, PYROXD1, QDPR, QPCT, QRICH1, QSER1, QSOX1, QTMAN, R3HCC1L, R3HDM1, R3HDM4, RAB11A, RAB11FIP2, RAB11FIP4, RAB11FIP5,
RAB13, RAB18, RAB22A, RAB23, RAB27A, RAB28, RAB33B, RAB35, RAB36, RAB39A, RAB3B, RAB3D, RAB3GAP2, RAB3IL1, RAB4A, RAB4B, RAB8A, RAB8B, RABEPK, RABGAP1, RABGAP1L, RABGEF1, RABGGTA, RABIF, RABL2B,
RABL3, RAD1, RAD50, RAD52, RAD54L2, RADIL, RAE1, RAF1, RALA, RALB, RALBP1, RALGAPA1, RALGAPB, RALGPS1, RALGPS2, RAMAC, RAMP1, RANBP17, RANBP6, RANGAP1, RANGRF, RAP1A, RAP1GAP, RAPGEF1, RAPGEF2,
RAPGEF5, RAPGEF6, RAPGEFL1, RAPH1, RARA, RARRES2, RARS1, RARS2, RASA1, RASA2, RASA3, RASAL2, RASGEF1A, RASGEF1C, RASIP1, RASL11A, RASSF1, RASSF2, RASSF8, RB1, RBAK, RBBP5, RBBP6, RBBP9, RBCK1,
RBFA, RBFOX2, RBIS, RBKS, RBL2, RBM11, RBM12B, RBM14, RBM15B, RBM18, RBM22, RBM23, RBM25, RBM26, RBM27, RBM42, RBM48, RBM6, RBM7, RBM8A, RBMS2, RBP1, RBPJ, RBSN, RC3H1,
RC3H2, RCAN3, RCBTB1, RCBTB2, RCC1, RCC2, RCE1, RCHY1, RCL1, RCN1, RCN3, RCOR1, RCOR3, RDH10, RDH14, REC114, REC8, RECQL, REEP6, RELA, RELCH, RELL1, RELT, REM2, REPIN1,
REPS1, RER1, RERE, RERG, RESF1, RETREG1, RETREG3, RETSAT, REV1, REXO4, REXO5, RFC1, RFC3, RFC4, RFC5, RFESD, RFFL, RFK, RFLNA, RFLNB, RFT1, RFTN2, RFX1, RFX5, RFX7,
RFXANK, RGCC, RGL1, RGL2, RGMA, RGMB, RGP1, RGPD4, RGS10, RGS12, RGS16, RGS17, RGS2, RGS4, RGS5, RGS8, RHBDD3, RHBDF1, RHBDL1, RHBDL2, RHNO1, RHOC, RHOF, RHOJ, RHOQ,
RHOT1, RHOU, RHOV, RHPN2, RIC1, RIC3, RIC8A, RIC8B, RICTOR, RIDA, RIF1, RILPL1, RILPL2, RIMKLA, RIMKLB, RIMS4, RIN2, RINT1, RIOK1, RIOK2, RIOK3, RIPK1, RIPK2, RIPOR1, RIPOR2,
RIPPLY2, RIT1, RLBP1, RLF, RMC1, RMDN1, RMDN3, RMND1, RMND5B, RMP64, RNASE1, RNASEH1, RNASEH2A, RNASEH2B, RNASEH2C, RNASET2, RND1, RND2, RND3, RNF111, RNF114, RNF115, RNF121, RNF122, RNF123,
RNF13, RNF138, RNF14, RNF141, RNF144A, RNF144B, RNF145, RNF149, RNF152, RNF157, RNF167, RNF170, RNF182, RNF19A, RNF19B, RNF2, RNF208, RNF214, RNF216, RNF220, RNF227, RNF26, RNF40, RNF44, RNF5,
RNF6, RNF7, RNFT1, RNFT2, RNGTT, RNH1, RNLS, RNMT, RNPEPL1, ROBO1, ROCK1, ROCK2, ROMO1, RORA, RPA1, RPA2, RPAP1, RPAP2, RPAP3, RPF1, RPF2, RPIA, RPL22L1, RPL31, RPL7L1,
RPP21, RPP25, RPP25L, RPP30, RPP38, RPP40, RPRD1A, RPRD1B, RPRD2, RPS27L, RPS6KA2, RPS6KA4, RPS6KA5, RPS6KB1, RPS6KB2, RPS6KC1, RPS6KL1, RPTOR, RPUSD1, RPUSD3, RRAGC, RRAGD, RRAS, RRBP1, RRM1,
RRM2B, RRN3, RRP12, RRP15, RRP1B, RRP36, RRP7A, RRP9, RRS1, RSBN1, RSC1A1, RSF1, RSL24D1, RSPRY1, RTCA, RTCB, RTF1, RTKN, RTL6, RTN4R, RTN4RL1, RUBCN, RUBCNL, RUFY1, RUFY2,
RUNDC1, RUNDC3B, RUNX1T1, RUSC1, RUVBL1, RUVBL2, RWDD2A, RWDD4, RXRB, RXYLT1, RYBP, RYK, RYR2, S100A10, S100PBP, SAC3D1, SAFB2, SAMD4A, SAMD4B, SAMD8, SAMM50, SAMTOR, SANBR, SAP130, SAP30,
SAP30BP, SAP30L, SARM1, SART1, SART3, SASH1, SAT2, SATB1, SAV1, SAXO6, SBF1, SBF2, SBNO1, SBSPON, SCAF1, SCAF11, SCAF4, SCAF8, SCAMP1, SCAMP2, SCAMP3, SCAMP4, SCAP, SCAPER, SCARA3,
SCARB1, SCFD1, SCFD2, SCLY, SCMH1, SCN1A, SCN3B, SCN4B, SCN8A, SCNM1, SCO1, SCO2, SCPEP1, SCRN2, SCRN3, SCRT1, SCUBE2, SCYL1, SCYL2, SCYL3, SDAD1, SDC2, SDC4, SDCBP2, SDE2,
SDF2, SDF2L1, SDHAF3, SDR39U1, SEC11A, SEC13, SEC14L1, SEC22A, SEC22C, SEC23A, SEC23B, SEC23IP, SEC24A, SEC24B, SEC24C, SEC31B, SEC61A2, SEC61G, SEC63, SECISBP2, SEL1L, SELENBP1, SELENOI, SELENOM, SELENON,
SELENOO, SELENOS, SEMA3F, SEMA4C, SEMA4F, SEMA4G, SEMA6A, SEMA6C, SEMA6D, SENP2, SENP3, SENP5, SENP6, SENP7, SENP8, SEPHS1, SEPTIN10, SEPTIN11, SERAC1, SERGEF, SERINC5, SERPINB6, SERPINH1, SERPINI1, SERTAD2,
SERTAD3, SERTAD4, SESN2, SESN3, SESTD1, SETD1A, SETD1B, SETD2, SETD5, SETD7, SETDB1, SETDB2, SETX, SF3A1, SF3B3, SFMBT2, SFRP2, SFSWAP, SFT2D1, SFXN3, SFXN4, SFXN5, SGCE, SGF29, SGK1,
SGMS1, SGPL1, SGPP1, SGPP2, SGSM3, SGTB, SH2B1, SH2B2, SH2B3, SH2D3C, SH3BGR, SH3BGRL2, SH3BP5L, SH3D19, SH3GL1, SH3GL3, SH3YL1, SHANK2, SHARPIN, SHD, SHFL, SHISA5, SHOC2, SHPRH, SHROOM3,
SHTN1, SIDT1, SIDT2, SIGMAR1, SIK2, SIK3, SIKE1, SIL1, SIN3A, SIN3B, SIPA1L1, SIPA1L2, SIRAL2, SIRT1, SIRT3, SIRT5, SIRT6, SKA2, SKIC2, SKIC3, SKIL, SKOR1, SLA-6, SLA-DMB, SLA-DQA,
SLA-DQB1, SLA-DRB1, SLAIN2, SLC12A2, SLC12A4, SLC14A1, SLC15A2, SLC15A4, SLC16A1, SLC16A14, SLC16A4, SLC16A7, SLC16A9, SLC17A5, SLC18B1, SLC19A1, SLC19A2, SLC19A3, SLC1A1, SLC1A2, SLC20A2, SLC22A15, SLC22A16, SLC22A23, SLC23A2,
SLC24A2, SLC24A3, SLC25A1, SLC25A16, SLC25A17, SLC25A20, SLC25A23, SLC25A25, SLC25A26, SLC25A28, SLC25A29, SLC25A32, SLC25A33, SLC25A35, SLC25A36, SLC25A38, SLC25A40, SLC25A44, SLC25A46, SLC26A6, SLC27A1, SLC27A4, SLC29A1, SLC29A2, SLC2A11,
SLC2A3, SLC2A6, SLC30A1, SLC30A5, SLC32A1, SLC33A1, SLC33A2, SLC35A1, SLC35A3, SLC35A4, SLC35A5, SLC35B2, SLC35B3, SLC35E1, SLC35E2, SLC35E4, SLC35F1, SLC35F2, SLC35F3, SLC35F5, SLC35F6, SLC35H1, SLC37A1, SLC37A4, SLC38A10,
SLC38A2, SLC38A3, SLC39A1, SLC39A12, SLC39A13, SLC39A14, SLC39A6, SLC39A9, SLC41A1, SLC41A2, SLC41A3, SLC43A2, SLC44A1, SLC44A2, SLC44A5, SLC46A3, SLC49A4, SLC4A1AP, SLC4A3, SLC4A7, SLC4A8, SLC50A1, SLC52A2, SLC52A3, SLC5A4,
SLC5A6, SLC60A1, SLC61A1, SLC66A1, SLC67A2, SLC68A1, SLC6A15, SLC6A17, SLC71A1, SLC71A2, SLC7A1, SLC7A10, SLC7A11, SLC7A14, SLC8A3, SLC9A1, SLC9A5, SLC9A8, SLC9D1, SLCO1A2, SLCO2B1, SLCO3A1, SLF1, SLIRP, SLIT3,
SLITRK1, SLITRK3, SLITRK5, SLITRK6, SLK, SLMAP, SLTM, SLU7, SLX9, SMAD1, SMAD2, SMAD3, SMAD4, SMAD7, SMAP1, SMARCA4, SMARCAD1, SMARCAL1, SMARCC2, SMARCD1, SMARCD2, SMARCD3, SMARCE1, SMC5, SMC6,
SMCR8, SMDT1, SMG5, SMG6, SMG8, SMG9, SMIM11, SMIM13, SMIM15, SMIM19, SMIM26, SMIM8, SMN1, SMNDC1, SMOC1, SMOX, SMPD1, SMPD4, SMPD5, SMU1, SMUG1, SMURF1, SMYD2, SMYD3, SMYD4,
SMYD5, SNAP29, SNAP47, SNAPC1, SNAPC2, SNAPC3, SNIP1, SNPH, SNRNP200, SNRNP25, SNRNP27, SNRNP35, SNRNP40, SNRNP48, SNRPA, SNRPA1, SNRPD1, SNRPD2, SNRPG, SNTA1, SNTG1, SNUPN, SNW1, SNX1, SNX11,
SNX13, SNX15, SNX16, SNX17, SNX19, SNX2, SNX21, SNX24, SNX25, SNX27, SNX29, SNX30, SNX32, SNX5, SNX9, SOBP, SOCS4, SOCS5, SOCS6, SOCS7, SORBS1, SORBS2, SORBS3, SORCS1, SORCS2,
SOS1, SOS2, SOWAHA, SOX9, SP1, SP2, SP4, SPAG9, SPART, SPAST, SPATA13, SPATA7, SPATC1, SPATS2L, SPCS3, SPECC1L, SPEF1, SPG11, SPG21, SPG7, SPI1, SPINDOC, SPINK2, SPIRE1, SPIRE2,
SPNS1, SPNS2, SPOCK3, SPOP, SPOPL, SPOUT1, SPPL2A, SPPL2B, SPPL3, SPR, SPRED1, SPRED2, SPRED3, SPRYD7, SPSB3, SPTLC1, SPTLC2, SPTSSB, SPTY2D1, SQLE, SQOR, SRBD1, SRC, SRCAP, SRD5A1,
SREBF1, SREK1IP1, SRF, SRFBP1, SRGN, SRM, SRP14, SRP54, SRPK1, SRPRB, SRRD, SRRM4, SRSF10, SRSF12, SRSF3, SRSF7, SS18, SS18L1, SS18L2, SSBP1, SSBP4, SSH1, SSH3, SSPN, SSR1,
SSTR2, SSX2IP, ST3GAL2, ST3GAL5, ST6GAL1, ST6GAL2, ST6GALNAC2, ST6GALNAC3, ST6GALNAC4, ST6GALNAC6, ST7, ST7L, ST8SIA3, ST8SIA5, STAC2, STAG1, STAM, STAM2, STAMBP, STAMBPL1, STARD10, STARD3, STARD3NL, STARD4, STAT1,
STAT2, STAT3, STAT5A, STAT5B, STEAP3, STIM2, STK16, STK17A, STK17B, STK24, STK32A, STK32C, STK35, STK38, STK38L, STK39, STK40, STN1, STOML1, STOML2, STOX2, STRADA, STRADB, STRBP, STRIP1,
STRIP2, STRN, STRN3, STRN4, STT3A, STT3B, STX10, STX17, STX18, STX1A, STX2, STX3, STX5, STX6, STXBP3, STXBP5, STXBP6, SUCLG2, SUCO, SUDS3, SUFU, SUGCT, SUGT1, SUMF1, SUN1,
SUN2, SUOX, SUPT20H, SUPT4H1, SUPT6H, SUPT7L, SUPV3L1, SURF4, SUSD6, SUZ12, SVEP1, SWSAP1, SYDE1, SYF2, SYMPK, SYNCRIP, SYNE1, SYNE2, SYNGAP1, SYNGR3, SYNJ2BP, SYNM, SYNRG, SYPL1, SYS1,
SYT13, SYT2, SYT3, SYT5, SYT9, SYTL2, SYVN1, SZRD1, SZT2, TAB2, TACC1, TACO1, TADA1, TADA2A, TADA2B, TADA3, TAF1, TAF11, TAF12, TAF1A, TAF1B, TAF1C, TAF2, TAF3, TAF4,
TAF5, TAF5L, TAF6L, TAF8, TAGLN, TAGLN2, TAMM41, TANC1, TANGO2, TAOK2, TAOK3, TAPT1, TARBP1, TARBP2, TARDBP, TARS1, TARS2, TARS3, TAS1R3, TASOR, TASOR2, TATDN1, TATDN2, TATDN3, TAX1BP3,
TBC1D1, TBC1D10A, TBC1D10B, TBC1D12, TBC1D13, TBC1D14, TBC1D15, TBC1D17, TBC1D19, TBC1D20, TBC1D22A, TBC1D23, TBC1D24, TBC1D2B, TBC1D30, TBC1D31, TBC1D32, TBC1D5, TBC1D7, TBC1D8, TBC1D9B, TBCCD1, TBCD, TBCE, TBCK,
TBK1, TBKBP1, TBL1XR1, TBL2, TCAIM, TCERG1, TCF25, TCFL5, TCOF1, TCP11L1, TCP11L2, TCTN1, TCTN2, TDG, TDP2, TDRD3, TDRKH, TECPR1, TECPR2, TECTA, TEDC2, TEFM, TEK, TELO2, TENT2,
TENT4A, TEPSIN, TERF1, TESC, TET1, TET2, TET3, TEX261, TEX264, TFAM, TFAP2B, TFDP1, TFDP2, TFIP11, TFPT, TFRC, TGFA, TGFB1, TGFB2, TGFBR2, TGFBRAP1, TGM2, THAP1, THAP11, THAP12,
THAP2, THAP3, THAP4, THAP5, THAP7, THNSL1, THNSL2, THOC1, THOC3, THOC6, THOP1, THRB, THSD1, THTPA, THUMPD1, THUMPD2, THUMPD3, THYN1, TIA1, TIAL1, TIGAR, TIGD7, TIMCC, TIMM10B, TIMM21,
TIMM22, TIMM29, TIMM44, TIMM50, TIMP3, TIMP4, TINF2, TIPARP, TIPIN, TIPRL, TJP1, TJP2, TKFC, TLCD3B, TLE4, TLK1, TLK2, TLL1, TLN1, TLN2, TLNRD1, TLX3, TM2D3, TM6SF1, TM7SF2,
TM7SF3, TM9SF3, TM9SF4, TMA16, TMBIM1, TMBIM4, TMCC2, TMED1, TMED5, TMED7, TMED9, TMEFF2, TMEM100, TMEM101, TMEM106A, TMEM106C, TMEM108, TMEM109, TMEM115, TMEM117, TMEM120A, TMEM120B, TMEM125, TMEM126A, TMEM126B,
TMEM127, TMEM128, TMEM129, TMEM131, TMEM132C, TMEM135, TMEM138, TMEM141, TMEM144, TMEM14A, TMEM150C, TMEM151A, TMEM158, TMEM160, TMEM161B, TMEM163, TMEM165, TMEM167B, TMEM168, TMEM175, TMEM176A, TMEM176B, TMEM178B, TMEM181, TMEM183A,
TMEM184B, TMEM186, TMEM192, TMEM198, TMEM203, TMEM205, TMEM208, TMEM214, TMEM222, TMEM223, TMEM231, TMEM234, TMEM242, TMEM243, TMEM245, TMEM25, TMEM258, TMEM259, TMEM260, TMEM263, TMEM266, TMEM278, TMEM33, TMEM38A, TMEM38B,
TMEM41A, TMEM42, TMEM43, TMEM51, TMEM52, TMEM63B, TMEM63C, TMEM65, TMEM67, TMEM70, TMEM86A, TMEM87A, TMEM8B, TMEM9, TMEM98, TMF1, TMOD3, TMTC2, TMTC3, TMTC4, TMUB1, TMUB2, TMX1, TMX3, TNFAIP1,
TNFRSF1A, TNFRSF1B, TNFSF13, TNIK, TNIP1, TNKS, TNKS2, TNNC2, TNNI3, TNP1, TNPO1, TNPO3, TNR, TNRC18, TNRC6C, TNS1, TNS2, TNXB, TOE1, TOGARAM1, TOMM40L, TOMM70, TONSL, TOP3B, TOPAZ1,
TOPBP1, TOPORS, TOR1A, TOR1AIP1, TOR2A, TOR3A, TOX4, TP53BP1, TP53BP2, TP53I11, TP53INP1, TP53RK, TPCN1, TPCN2, TPD52L1, TPGS2, TPK1, TPM2, TPMT, TPP1, TPP2, TPPP, TPPP3, TPR, TPRA1,
TPRKB, TPST1, TPST2, TPT1, TPX2, TRABD, TRADD, TRAF2, TRAF3, TRAFD1, TRAK1, TRAK2, TRAM1, TRANK1, TRAPPC11, TRAPPC12, TRAPPC13, TRAPPC14, TRAPPC4, TRAPPC8, TRDMT1, TRHDE, TRIAP1, TRIM13, TRIM23,
TRIM24, TRIM26, TRIM27, TRIM32, TRIM33, TRIM39, TRIM4, TRIM41, TRIM46, TRIM59, TRIM62, TRIM63, TRIM66, TRIM68, TRIM9, TRIO, TRIP11, TRIP12, TRIP4, TRIP6, TRIT1, TRMT1, TRMT10A, TRMT10C, TRMT11,
TRMT1L, TRMT2A, TRMT5, TRMT6, TRMT61B, TRMT9B, TRMU, TRNAU1AP, TRNT1, TRPC1, TRPC3, TRPM3, TRPM7, TRPT1, TRPV2, TRRAP, TRUB2, TSC1, TSC2, TSC22D1, TSC22D2, TSEN2, TSEN34, TSFM, TSG101,
TSHZ1, TSLIG1, TSLIG3A, TSLIG3B, TSLIG3C, TSN, TSNAX, TSPAN13, TSPAN14, TSPAN17, TSPAN18, TSPAN31, TSPAN4, TSPAN5, TSPOAP1, TSR3, TST, TSTD2, TSTD3, TTBK1, TTBK2, TTC13, TTC14, TTC17, TTC19,
TTC21B, TTC33, TTC39B, TTC4, TTC5, TTC7B, TTC8, TTC9, TTC9C, TTF1, TTI2, TTL, TTLL1, TTLL3, TTLL5, TTLL7, TTPAL, TTR, TTYH1, TTYH3, TUB, TUBA8, TUBGCP2, TUBGCP3, TUBGCP4,
TUBGCP5, TUBGCP6, TULP4, TUSC1, TUT1, TUT4, TUT7, TVP23C, TWF1, TWNK, TWSG1, TXNDC11, TXNDC16, TXNDC17, TXNDC9, TXNIP, TXNL4A, TXNRD1, TXNRD2, TXNRD3, TYK2, TYROBP, TYW3, U2AF1L4, U2SURP,
UACA, UAP1, UBA5, UBAC2, UBALD1, UBALD2, UBAP2, UBC, UBE2B, UBE2D4, UBE2F, UBE2G2, UBE2J1, UBE2J2, UBE2K, UBE2L6, UBE2O, UBE2T, UBE2W, UBE2Z, UBE3A, UBE3B, UBE3C, UBE4A, UBE4B,
UBFD1, UBLCP1, UBN1, UBOX5, UBQLN4, UBR1, UBR2, UBR3, UBR4, UBR5, UBR7, UBTD1, UBXN2A, UBXN2B, UBXN7, UBXN8, UCHL5, UCK1, UCP2, UEVLD, UFD1, UFL1, UFM1, UFSP2, UGDH,
UGP2, UGT8, UHMK1, UIMC1, ULK1, ULK3, UMPS, UNC13A, UNC13B, UNC45A, UNC50, UNC5A, UNC5B, UNC5C, UNC80, UNCX, UNG, UNK, UNKL, UPF2, UQCC1, UQCC2, URGCP, URI1, URM1,
UROD, UROS, USB1, USE1, USP1, USP12, USP13, USP14, USP15, USP16, USP19, USP2, USP20, USP21, USP24, USP25, USP28, USP3, USP30, USP31, USP32, USP34, USP35, USP36, USP38,
USP39, USP4, USP45, USP46, USP47, USP48, USP5, USP53, USP54, USP6NL, USP8, USPL1, UTP15, UTP18, UTP20, UTP25, UTP3, UTP4, UTP6, UTRN, UVRAG, UXS1, VAC14, VAMP1, VAMP3,
VAMP8, VANGL2, VAPA, VARS2, VASH1, VASH2, VASN, VAT1, VCAM1, VCAN, VCF1, VCL, VCPIP1, VDAC3, VEGFA, VEGFC, VEZT, VGF, VGLL4, VHL, VIPAS39, VIRMA, VKORC1, VKORC1L1, VLDLR,
VMA22, VMP1, VPS11, VPS13B, VPS13D, VPS16, VPS18, VPS26A, VPS26B, VPS26C, VPS29, VPS33A, VPS35L, VPS36, VPS37A, VPS37B, VPS37C, VPS37D, VPS39, VPS41, VPS45, VPS4B, VPS50, VPS51, VPS52,
VPS53, VPS54, VPS8, VPS9D1, VRK1, VRK3, VSIR, VSTM2A, VSTM2B, VTA1, VTI1A, VWA1, VWA7, VWC2, VWF, VXN, WAPL, WARS1, WASF2, WASHC1, WASHC3, WASHC4, WASL, WBP1, WBP1L,
WDCP, WDFY1, WDFY3, WDR11, WDR12, WDR17, WDR18, WDR20, WDR24, WDR26, WDR3, WDR33, WDR35, WDR36, WDR41, WDR43, WDR46, WDR5, WDR59, WDR6, WDR7, WDR70, WDR73, WDR74, WDR75,
WDR77, WDR86, WDR89, WDR91, WDTC1, WEE1, WHAMM, WHR1, WHRN, WIPF1, WIPF2, WIPF3, WIPI1, WIPI2, WIZ, WLS, WNK1, WNK2, WNT4, WNT9A, WRAP53, WSCD1, WSCD2, WWC1, WWOX,
WWP1, WWP2, WWTR1, XAB2, XPA, XPC, XPNPEP1, XPO1, XPO4, XPO5, XPO6, XPO7, XPOT, XPR1, XRCC1, XRCC5, XRCC6, XRN1, XRN2, XTBD1, XYLT2, YAE1, YBX3, YEATS2, YEATS4,
YIF1A, YIF1B, YIPF1, YIPF2, YIPF5, YJEFN3, YJU2, YJU2B, YKT6, YLPM1, YME1L1, YTHDC2, YTHDF2, ZBED8L, ZBTB1, ZBTB10, ZBTB11, ZBTB12, ZBTB17, ZBTB22, ZBTB35, ZBTB40, ZBTB41, ZBTB43, ZBTB44,
ZBTB47, ZBTB48, ZBTB6, ZBTB7B, ZBTB8A, ZC2HC1A, ZC3H12C, ZC3H13, ZC3H14, ZC3H15, ZC3H3, ZC3H4, ZC3H6, ZC3H7A, ZC3H8, ZC3HC1, ZCCHC14, ZCCHC2, ZCCHC24, ZCCHC7, ZCCHC8, ZCCHC9, ZCRB1, ZDHHC1, ZDHHC14,
ZDHHC16, ZDHHC17, ZDHHC18, ZDHHC20, ZDHHC3, ZDHHC5, ZDHHC7, ZDHHC8, ZEB1, ZEB2, ZER1, ZFAND2A, ZFAND2B, ZFAND6, ZFC3H1, ZFP1, ZFP14, ZFP28, ZFP30, ZFP36L1, ZFP36L2, ZFP62, ZFP64, ZFP69B, ZFPL1,
ZFR, ZFTRAF1, ZFYVE1, ZFYVE19, ZFYVE21, ZFYVE26, ZFYVE27, ZFYVE28, ZFYVE9, ZHX2, ZIC5, ZKSCAN1, ZKSCAN1-2, ZKSCAN5, ZKSCAN8, ZMAT3, ZMIZ1, ZMIZ2, ZMPSTE24, ZMYM2, ZMYM4, ZMYM5, ZMYND8, ZNF10, ZNF106,
ZNF12, ZNF133, ZNF134, ZNF143, ZNF146, ZNF148, ZNF174, ZNF180, ZNF181, ZNF189, ZNF197, ZNF202, ZNF205, ZNF22, ZNF23, ZNF232, ZNF24, ZNF25, ZNF250, ZNF260, ZNF263, ZNF268, ZNF276, ZNF277, ZNF280B,
ZNF280D, ZNF281, ZNF283, ZNF292, ZNF300, ZNF316, ZNF317, ZNF318, ZNF32, ZNF322, ZNF326, ZNF329, ZNF335, ZNF34, ZNF341, ZNF346, ZNF354B, ZNF365, ZNF366, ZNF382, ZNF384, ZNF395, ZNF397, ZNF398, ZNF408,
ZNF423, ZNF436, ZNF445, ZNF45, ZNF451, ZNF462, ZNF48, ZNF484, ZNF496, ZNF507, ZNF511, ZNF512, ZNF524, ZNF526, ZNF527, ZNF536, ZNF558, ZNF567, ZNF568, ZNF572, ZNF575, ZNF576, ZNF583, ZNF584, ZNF598,
ZNF606, ZNF609, ZNF613, ZNF629, ZNF652, ZNF653, ZNF655, ZNF662, ZNF664, ZNF667, ZNF668, ZNF671, ZNF672, ZNF687, ZNF691, ZNF692, ZNF7, ZNF703, ZNF704, ZNF740, ZNF76, ZNF768, ZNF770, ZNF777, ZNF783,
ZNF786, ZNF787, ZNF789, ZNF804A, ZNF827, ZNF830, ZNF839, ZNF84, ZNF862, ZNG1, ZNHIT2, ZNHIT3, ZNHIT6, ZNRD2, ZNRF2, ZPR1, ZSCAN12, ZSCAN26, ZSCAN31, ZSCAN4, ZSWIM5, ZSWIM6, ZSWIM8, ZW10, ZXDC,
ZYG11B, ZZZ3

Genes annotated directly: confidence 2, FAANG (1928):
BCR, SC5D, CHST10, SRSF11, CRYAB, TAF10, SUCLG1, ING4, MAZ, FAM3C, PRELID1, AKT3, BCL6, RHOA, KHSRP, NDUFS3, ARL6IP5, PRPF8, B4GAT1, ALDH3A2, PSMD7, RPL30, TSPAN33, PTPN11, STK11,
ZMYND11, EIF3I, POMT1, STX7, KCNIP4, APPBP2, KIF3A, DKK3, GTF2I, SAR1A, RTRAF, NFE2L2, TRMT112, STIM1, RBM4B, SCD, CLNS1A, SRRT, RITA1, EPB41L1, TM9SF2, MRPS15, RABL6, CST3, SH3GLB2,
PGAM1, PRKCG, CAMK2N1, TRIM44, CEP170, NDUFA13, SPHKAP, RFC2, LOC102165761, PPME1, NDUFAB1, HOMER3, RAB3C, EMC2, GOLM2, SCD5, NELL2, SF3B4, THY1, PKP4, DPP6, RNPS1, CTSB, NCKAP1, EIF4G3,
B3GAT3, ACTR1B, FBXW7, LOC100624650, TXN2, JAK1, FUBP1, PAFAH1B1, A0A5G2R9C4_PIG, LOC100517166, YIPF3, TIMM8B, RNF11, CHPT1, NPTN, HNRNPL, RPS19, WDR83OS, PCNP, TKT, COL27A1, CYC1, PNRC2, LARP6, HABP4,
HNRNPA0, CKAP5, PPM1A, ACTR3, SUPT5H, ANKRD46, MAPK10, PPP1R9B, ZFAND5, SMARCA5, LAPTM4B, PSME3, GABRG2, SBDS, PSMC1, AHCYL1, CACYBP, SNRPE, C6orf62, ATP6V1H, PTMA, RNF38, SPRY2, NDUFB4, HMOX2,
PTN, DLG4, ASRGL1, RPL27, PLCB4, HSPA5, PTOV1, CANX, CRTC1, APOD, HNRNPA3, REEP2, TUSC3, MGST3, PLEKHO1, ATP6V1A, PSIP1, MAPT, ETFB, FKBP1A, PLLP, CNNM1, ATP5ME, DMXL2, GNAI2,
VDAC2, GALNT11, UQCRC1, NDUFB9, PCBP1, KIDINS220, LFNG, EVI2A, TXN, VCP, SEPTIN7, ATP5F1A, CSDE1, SLC1A6, TRAP1, RWDD1, R3HDM2, ERGIC1, AKAP11, DHX9, HIF1A, KCTD2, SET, SUPT16H, SRI,
HSBP1, H3-3A, LSM7, SDHA, DAZAP1, AQP4, PLAAT3, B4GALT6, APBB1, EFR3A, RAB1A, STUB1, EN2, ZGPAT, NRBP1, FAM162A, FXR1, AP2B1, UQCC3, SEZ6L2, SERP1, BSDC1, TGFBR3, AGAP2, PDCD5,
DYNLL2, KIF5A, DUSP1, SRSF6, SYNJ1, REX1BD, MRPL42, ARL8B, LPCAT4, QKI, UBXN6, SIRT2, ITPR1, SPTAN1, SERBP1, CIRSR, TUBB, KCNJ3, ARF1, ULK2, CAMTA2, ANXA5, RPL26, RHEB, TMEM9B,
RALYL, PDCD4, PFDN6, SON, BAALC, SEPTIN2, GRIA1, DNAJC12, SH3GLB1, USO1, SPARCL1, RPS15, TBCA, VPS72, CD47, TRNP1, MAN2A2, MICU3, YPEL1, GAD2, TRAPPC2L, PFN2, PSMD8, PPP2R2C, SMARCA2,
CTIF, CTSA, COX5B, JMJD1C, EIF1B, PPP4R4, PHACTR3, PKIA, PEX19, MAT2A, EIF5A, STX1B, OGDH, SLC39A7, CAMKK2, GABRD, RCAN1, DDX17, EIF4G2, DIRAS1, RPS9, ARHGAP21, RPS17, ARMH4, RPS5,
NDUFA12, PITRM1, TUBB2B, PPP1CB, FXYD6, NCL, MRPL18, SMC3, NDUFA10, KLC1, MEF2D, FAU, ZRANB2, PAPOLA, NUDC, NACA, MINK1, GNB5, USP10, CHD7, RPS27, PPP2CB, ZNF385B, NUAK1, HMGB1,
SDHC, ERMN, SKIC8, PWWP3A, SF3B1, UNC13C, MEAF6, BUB3, ATP5PO, MCFD2, LSG1, TECR, GTF2F2, A0A5G2R9S5_PIG, PDCL3, TBC1D9, HDGFL3, PI4KA, DBN1, MT-2B, ZIC2, FGFR1, CHL1, THRAP3, EIF3J,
LANCL2, CPEB4, FIS1, SEL1L3, HNRNPDL, SCN2A, UBL7, ST3GAL3, TACC2, RNF146, UST, TRMO, CKMT1A, DDX1, NAPB, PNISR, RAD21, CA8, CDKN1B, ACO2, GATD1, PTMS, TPM1, MRPL30, AP2M1,
RAB3IP, FBXL3, ATP1B1, PSMB6, RPL29, NUCB1, IPO5, ABHD17A, SH3GL2, SRP9, RAB7A, PRKCE, BRK1, ILF2, YWHAB, CYRIA, MICOS10, SLC12A5, RUNDC3A, RPS11, ID2, EPDR1, PEBP1, GLRX3, MAP2K7,
FGF1, LAMTOR3, ATP1A1, MGLL, NDUFV1, KIFAP3, ZBTB7A, ARHGEF2, KIF5B, SUCLA2, FKBP4, UQCR10, HPF1, ILF3, ACTB, GSK3A, NOVA1, LONP2, TRIM37, EIF3K, MLEC, TMEM130, PPA1, CACNG2, ITM2C,
WTAP, DZIP1, RAB5A, VSTM2L, OGA, MAPK9, PPIP5K1, ACOT13, EGR1, WASF3, AUH, AMPH, PRXL2A, DEGS1, SERINC1, COPS5, LAMTOR1, EIF3L, OSBPL1A, LY6G5B, ZC3H11A, TRA2B, RPL3, DDB1, LRRC45,
LOC100626015, FADS2, POLR2G, TRAPPC3, SARS1, ASPHD1, ZBTB18, DGCR2, LENG8, CNTN1, RPL18, PNKD, CBLN3, A0A287B4H3_PIG, ATXN2L, SF3B2, DZANK1, PFDN5, SRP19, NRIP3, PTBP1, RDH11, EIF3D, ENO1, COX19,
SYT1, CLDND1, SCAMP5, GABRB2, KMT2E, MSL1, TMEM184C, MAPRE2, SEPTIN4, DEAF1, PODXL2, PEA15, COL5A2, RESP18, SCCPDH, TERF2IP, RAB15, GPRC5B, UBE2V1, LOC100624077, MAP1B, SERPINE2, PSAP, EPB41L3, BRINP1,
LRRN1, DNAJB6, PLBD2, RHOG, KCNT1, YBX1, RPL8, GALNT13, SORL1, AKAP12, SULT4A1, RHBDD2, NKIRAS1, SDHD, NPM1, PSMA3, TTC22, HERPUD1, RPL18A, KCNIP1, UBASH3B, ITGAV, ATF6B, THRA, FAM32A,
SSBP2, CTNNB1, ADNP, AZIN1, PTPRA, ARIH2, DUSP26, PIANP, BRD2, SLC22A17, BNIP3L, RPS25, CLIP3, CASD1, TRIM8, FBXO22, NEGR1, ATP2B2, MCF2L, ATP5F1B, SLC3A2, APEX1, TTYH2, HSPA8, CDIP1,
LDB1, NECAP1, EIF2A, CALU, MLLT11, ATP5MG, PHC2, TMEM50A, DEK, USF1, SLC17A7, TERF2, MED4, PRKAG1, JPH3, PRR13, RTF2, SSBP3, DESI1, LDLRAP1, RCAN2, SLA-11, CRTAM, PPP1R14A, CALM1,
HNRNPA1, A0A5G2QCF0_PIG, ZIC1, PRRC2A, ARL3, PRNP, ANAPC13, EWSR1, AKTIP, RELL2, SPOCK1, ACSL6, KARS1, H2AZ1, RSRP1, BZW1, SNRPD3, DCTN5, CLVS1, IL16, SPCS2, POLE3, MARCKS, DGKZ, RIMS1,
GRM4, CACNB4, STAU2, FBXO6, LOC102164641, SCG2, MTSS2, MKRN1, LARGE1, PFKP, ADD3, SEMA4D, MRPS26, CCDC124, LRRN3, IGSF21, CHN2, TRIM2, MICAL2, SSU72, CZIB, SUMO2, MCAM, NMRAL1, SERPING1,
ERH, PYURF, ABR, SEPTIN3, DTNB, TIAM1, CDC37, VAMP4, SEM1, SMG7, TMEM59, GARS1, PLXDC1, MRPS10, CCNI, MIF4GD, COX8A, SYNDIG1, NELFCD, CELF3, PVALB, ATP5MC3, CKB, SLA-2, STAU1,
TMEM254, COX5A, BRD7, HSPA13, RBBP4, BCKDK, GABARAPL2, CDS2, COMT, GABRA1, CCPG1, BABAM1, DPF2, LOC100524873, MTCL3, SAFB, HSPD1, AP2A1, GOT1, EIF3E, PHB2, TSPYL1, DDX6, RTN4, CNN3,
GSK3B, PPP1R1B, G3BP2, EID1, VMA12, TXNDC15, PRSS55, PGBD5, HDAC2, EFTUD2, KCND2, CCT6A, MARCHF6, GIT1, A0A5G2QDW9_PIG, COX7C, UCHL1, PHAX, ITGA2B, STXBP1, PRPF19, RAB2B, AGT, OXA1L, BSG,
KIAA0408, MMP24, LIN7C, DNAJB2, CSTB, UBE2QL1, VAT1L, MRPL28, PDIA6, RPL22, PIP5K1C, SSR3, NDUFS2, ATP5F1D, IQSEC1, GPR162, ZNF385D, GPM6A, CAMSAP2, RNF4, PAF1, LUC7L3, UBA3, NR1H2, RAB40B
